Organism: Schizosaccharomyces pombe
Source: PomBase single-locus phenotype annotations (part 2 of 3)

Genes whose perturbation gives this phenotype, continued:
- inh1: inh1delta (deletion, cell growth assay) PMID:37787768
- inp2: inp2delta (deletion, cell growth assay) PMID:18684775
- inp53: inp53delta (deletion, cell growth assay) PMID:37787768
- isp7: isp7delta (deletion, cell growth assay) PMID:37787768
- itt1: itt1delta (deletion, cell growth assay) PMID:37787768
- ivn1: ivn1delta (deletion, cell growth assay) PMID:37787768
- izh2: izh2delta (deletion, cell growth assay) PMID:18684775
- ker1: ker1delta (deletion, cell growth assay) PMID:37787768
- kgd1: kgd1delta (deletion, cell growth assay) PMID:34984977
- kha1: kha1delta (deletion, cell growth assay) PMID:37787768
- kin1: kin1delta (deletion, competitive growth assay) PMID:27558664; kin1delta (deletion, cell growth assay) PMID:18684775
- klp6: klp6delta (deletion, cell growth assay) PMID:18684775
- knk1: knk1delta (deletion, cell growth assay) PMID:37787768
- kri1: kri1delta (deletion, cell growth assay) PMID:37787768
- ksp1: ksp1delta (deletion, cell growth assay) PMID:37787768
- kti12: kti12delta (deletion, cell growth assay) PMID:18684775
- lam2: lam2delta (deletion, cell growth assay) PMID:37787768
- lcf1: lcf1delta (deletion, cell growth assay) PMID:34984977
- ldb1: ldb1delta (deletion, competitive growth assay) PMID:27558664; ldb1delta (deletion, cell growth assay) PMID:18684775
- leu3: leu3delta (deletion, cell growth assay) PMID:37787768
- leu5: leu5delta (deletion, cell growth assay) PMID:18684775
- lmb1: lmb1delta (deletion, cell growth assay) PMID:37787768
- lon1: lon1delta (deletion, cell growth assay) PMID:37787768
- loz1: loz1delta (deletion, cell growth assay) PMID:37787768
- lsk1: lsk1delta (deletion, cell growth assay) PMID:18684775
- lsm1: lsm1delta (deletion, cell growth assay) PMID:37787768
- lvs1: lvs1delta (deletion, cell growth assay) PMID:37787768
- mad3: mad3delta (deletion, cell growth assay) PMID:37787768
- mag2: mag2delta (deletion, cell growth assay) PMID:37787768
- mak2: mak2delta (deletion, cell growth assay) PMID:37787768
- mam3 (cell surface adhesion protein for conjugation Mam3): mam3delta (deletion, cell growth assay) PMID:37787768
- map3: map3delta (deletion, cell growth assay) PMID:37787768
- mbx2 (MADS-box transcription factor): mbx2delta (deletion, cell growth assay) PMID:18684775
- mca1: mca1delta (deletion, competitive growth assay) PMID:27558664
- mcl1: mcl1delta (deletion, cell growth assay) PMID:37787768
- mcp1: mcp1delta (deletion, cell growth assay) PMID:37787768
- mcs4: mcs4delta (deletion, cell growth assay) PMID:37787768; mcs4delta (deletion, cell growth assay) PMID:18684775
- mde1: mde1delta (deletion, cell growth assay) PMID:37787768
- mde3: mde3delta (deletion, cell growth assay) PMID:18684775
- mde4: mde4delta (deletion, cell growth assay) PMID:37787768
- med1: med1delta (deletion, cell growth assay) PMID:37787768
- med13: med13delta (deletion, cell growth assay) PMID:37787768
- med18: med18delta (deletion, cell growth assay) PMID:37787768
- med6: med6delta (deletion, cell growth assay) PMID:18684775
- mef2: gfm2delta (deletion, competitive growth assay) PMID:27558664
- mei2: mei2delta (deletion, cell growth assay) PMID:25375137
- met1 (uroporphyrin methyltransferase): met1delta (deletion, competitive growth assay) PMID:27558664; met1delta (deletion, cell growth assay) PMID:37787768; met1delta (deletion, cell growth assay) PMID:18684775
- met10: met10delta (deletion, cell growth assay) PMID:37787768; met10delta (deletion, cell growth assay) PMID:18684775
- met11: met11delta (deletion, cell growth assay) PMID:37787768
- met14: met14delta (deletion, competitive growth assay) PMID:27558664; met14delta (deletion, cell growth assay) PMID:18684775
- met16: met16delta (deletion, competitive growth assay) PMID:27558664; met16delta (deletion, cell growth assay) PMID:37787768; met16delta (deletion, cell growth assay) PMID:18684775
- met8: met8delta (deletion, competitive growth assay) PMID:27558664; met8delta (deletion, cell growth assay) PMID:37787768; met8delta (deletion, cell growth assay) PMID:18684775
- meu22: meu22delta (deletion, cell growth assay) PMID:18684775
- meu23: meu23delta (deletion, cell growth assay) PMID:37787768
- meu29: meu29delta (deletion, cell growth assay) PMID:37787768
- meu32: meu32delta (deletion, cell growth assay) PMID:37787768
- mfc1: mfc1delta (deletion, competitive growth assay) PMID:27558664
- mfm3: mfm3delta (deletion, cell growth assay) PMID:37787768
- mga2: mga2delta (deletion, cell growth assay) PMID:37787768; mga2delta (deletion, cell growth assay) PMID:18684775
- mhf2: mhf2delta (deletion, cell growth assay) PMID:37787768
- mic19: mic19delta (deletion, cell growth assay) PMID:18684775
- mid1: mid1delta (deletion, cell growth assay) PMID:18684775
- mim1: mim1delta (deletion, cell growth assay) PMID:37787768
- miy1: miy1delta (deletion, cell growth assay) PMID:34984977
- mmd1: mmd1delta (deletion, competitive growth assay) PMID:27558664; mmd1delta (deletion, cell growth assay) PMID:37787768; mmd1delta (deletion, cell growth assay) PMID:18684775
- mms19: mms19delta (deletion, competitive growth assay) PMID:27558664; mms19delta (deletion, cell growth assay) PMID:37787768; mms19delta (deletion, cell growth assay) PMID:18684775
- mnh1: mnh1delta (deletion, cell growth assay) PMID:37787768
- mnr2: mnr2-GA1 (amino_acid_mutation, Not assayed or wild type, cell growth assay) PMID:16444015; mnr2delta (deletion, cell growth assay) PMID:18684775
- moa1: moa1delta (deletion, cell growth assay) PMID:37787768
- moc3: moc3delta (deletion, cell growth assay) PMID:37787768
- mod5: mod5delta (deletion, cell growth assay) PMID:18684775
- mpc2: mpc2delta (deletion, competitive growth assay) PMID:27558664
- mph1: mph1delta (deletion, cell growth assay) PMID:18684775
- mrl1: mrl1delta (deletion, cell growth assay) PMID:37787768
- mrpl1: mrpl1delta (deletion, cell growth assay) PMID:37787768
- mrpl44: mrpl44delta (deletion, cell growth assay) PMID:37787768
- mrpl50 (protein Mrpl50): mrpl50delta (deletion, cell growth assay) PMID:37787768
- mrs3: mrs3delta (deletion, cell growth assay) PMID:37787768
- msa1: msa1delta (deletion, cell growth assay) PMID:37787768
- msc1: msc1delta (deletion, cell growth assay) PMID:37787768
- msd1: msd1delta (deletion, cell growth assay) PMID:37787768
- msh1: msh1delta (deletion, cell growth assay) PMID:37787768
- msh3: msh3delta (deletion, cell growth assay) PMID:37787768
- mss1: mss1delta (deletion, cell growth assay) PMID:37787768
- mss116: mss116delta (deletion, cell growth assay) PMID:37787768
- msy1: msy1delta (deletion, cell growth assay) PMID:37787768
- msy2: msy2delta (deletion, cell growth assay) PMID:37787768
- mtd1 (methylenetetrahydrofolate reductase): mtd1delta (deletion, cell growth assay) PMID:18684775
- mti2: mti2delta (deletion, cell growth assay) PMID:37787768
- mtl16: mtl16delta (deletion, cell growth assay) PMID:18684775
- mtl2 (protein Mtl2): mtl2delta (deletion, cell growth assay) PMID:37787768
- mtq1: mtq1delta (deletion, cell growth assay) PMID:18684775
- mub1: mub1delta (deletion, cell growth assay) PMID:37787768
- mug110: mug110delta (deletion, competitive growth assay) PMID:27558664
- mug114: mug114delta (deletion, cell growth assay) PMID:18684775
- mug122: mug122delta (deletion, cell growth assay) PMID:37787768
- mug123 (protein mug123): mug123delta (deletion, cell growth assay) PMID:37787768
- mug129 (protein mug129): mug129delta (deletion, cell growth assay) PMID:37787768
- mug147: mug147delta (deletion, cell growth assay) PMID:37787768
- mug15: mug15delta (deletion, cell growth assay) PMID:37787768
- mug166: mug166delta (deletion, cell growth assay) PMID:37787768
- mug177: mug177delta (deletion, cell growth assay) PMID:37787768
- mug184: mug184delta (deletion, cell growth assay) PMID:37787768
- mug24: mug24delta (deletion, cell growth assay) PMID:37787768
- mug5: mug5delta (deletion, cell growth assay) PMID:37787768
- mug73 (transporter mug73): mug73delta (deletion, cell growth assay) PMID:37787768
- mug8 (protein mug8): mug8delta (deletion, cell growth assay) PMID:37787768
- mug86: mug86delta (deletion, cell growth assay) PMID:37787768
- mug93: mug93delta (deletion, cell growth assay) PMID:37787768
- myo1: myo1delta (deletion, cell growth assay) PMID:37787768; myo1delta (deletion, cell growth assay) PMID:18684775; myo1delta (deletion, cell growth assay) PMID:26345368
- myp2: myp2delta (deletion, cell growth assay) PMID:37787768
- naa35 (NatC N-acetyltransferase complex subunit Mak10): naa35delta (deletion, cell growth assay) PMID:18684775
- naa38 (putative NatC N-acetyltransferase non-catalytic subunit Naa38): naa38delta (deletion, cell growth assay) PMID:18684775
- nab2: nab2delta (deletion, cell growth assay) PMID:18684775
- nab3: nab3delta (deletion, cell growth assay) PMID:37787768
- nap1: nap1delta (deletion, cell growth assay) PMID:37787768
- nas2: nas2delta (deletion, cell growth assay) PMID:37787768
- nce101: nce101delta (deletion, cell growth assay) PMID:37787768
- nde1: nde1delta (deletion, competitive growth assay) PMID:27558664
- ndi1: ndi1delta (deletion, cell growth assay) PMID:37787768
- nem1: nem1delta (deletion, cell growth assay) PMID:37787768; nem1delta (deletion, cell growth assay) PMID:18684775
- nem2: nem2delta (deletion, cell growth assay) PMID:37787768; nem2delta (deletion, cell growth assay) PMID:18684775
- neo1: neo1delta (deletion, cell growth assay) PMID:37787768
- new11: new11delta (deletion, cell growth assay) PMID:37787768
- nfs1: nfs1delta (deletion, cell growth assay) PMID:37787768
- ngg1: ngg1delta (deletion, competitive growth assay) PMID:27558664; ngg1delta (deletion, cell growth assay) PMID:18684775
- nop12 (RNA-binding protein Nop12): nop12delta (deletion, cell growth assay) PMID:37787768
- npp1: npp1delta (deletion, cell growth assay) PMID:37787768
- npr2: npr2delta (deletion, cell growth assay) PMID:37787768
- nrg1: nrg1delta (deletion, cell growth assay) PMID:37787768
- nrk1 (nicotinamide riboside kinase): nrk1delta (deletion, cell growth assay) PMID:37787768
- nrl1: nrl1delta (deletion, cell growth assay) PMID:18684775
- nse5: nse5delta (deletion, cell growth assay) PMID:18684775
- nse6: nse6delta (deletion, cell growth assay) PMID:37787768
- nth1: nth1delta (deletion, cell growth assay) PMID:37787768
- nto1: nto1delta (deletion, cell growth assay) PMID:37787768
- ntu2: ntu2delta (deletion, cell growth assay) PMID:18684775
- nup97: nup97delta (deletion, competitive growth assay) PMID:27558664
- nur1: nur1delta (deletion, cell growth assay) PMID:37787768
- oca8: oca8delta (deletion, cell growth assay) PMID:37787768
- ofd2: ofd2delta (deletion, cell growth assay) PMID:37787768
- oga1: oga1delta (deletion, cell growth assay) PMID:37787768
- oma1: oma1delta (deletion, cell growth assay) PMID:18684775
- osh41: osh41delta (deletion, cell growth assay) PMID:37787768
- osh42: osh42delta (deletion, cell growth assay) PMID:37787768
- osr2: osr2delta (deletion, cell growth assay) PMID:18684775
- otg1 (alpha-1,3-galactosyltransferase Otg1): otg1delta (deletion, cell growth assay) PMID:37787768
- otu2: otu2delta (deletion, competitive growth assay) PMID:27558664; otu2delta (deletion, cell growth assay) PMID:37787768
- oxs1: oxs1delta (deletion, cell growth assay) PMID:27664222
- pal1: pal1delta (deletion, cell growth assay) PMID:18684775
- pan1: pan1delta (deletion, cell growth assay) PMID:37787768
- pan3 (poly(A)-specific ribonuclease complex subunit Pan3): pan3delta (deletion, cell growth assay) PMID:37787768
- pap1 (DNA-binding transcription factor, oxidative stress-responsive Pap1/Caf3): pap1delta (deletion, competitive growth assay) PMID:27558664; pap1delta (deletion, cell growth assay) PMID:37787768; pap1delta (deletion, cell growth assay) PMID:18684775; 3 more
- par1 (serine/threonine protein phosphatase PP2A regulatory subunit B-56 Par1): par1delta (deletion, cell growth assay) PMID:18684775
- pas1: pas1delta (deletion, cell growth assay) PMID:37787768
- pas4: pas4delta (deletion, competitive growth assay) PMID:27558664; pas4delta (deletion, cell growth assay) PMID:37787768
- pbi2: pbi2delta (deletion, cell growth assay) PMID:37787768
- pcc1 (transcriptional regulator Pcc1): pcc1delta (deletion, cell growth assay) PMID:37787768
- pcd1 (coenzyme A diphosphatase): pcd1delta (deletion, cell growth assay) PMID:18684775
- pck1 (protein kinase C (PKC)-like Pck1): pck1delta (deletion, cell growth assay) PMID:37787768
- pcr1: pcr1delta (deletion, cell growth assay) PMID:18684775
- pcs2: pcs2-C91A (amino_acid_mutation, Not assayed or wild type, cell growth assay) PMID:12905027; pcs2-C398A (amino_acid_mutation, Not assayed or wild type, cell growth assay) PMID:12905027; pcs2-C125A,C126A (amino_acid_mutation, Not assayed or wild type, cell growth assay) PMID:12905027; 14 more
- pcs60: pcs60delta (deletion, cell growth assay) PMID:18684775
- pcy1: pcy1delta (deletion, competitive growth assay) PMID:27558664
- pdb1: pdb1delta (deletion, cell growth assay) PMID:37787768
- pdc2: pdc2delta (deletion, cell growth assay) PMID:37787768
- pdc201: pdc201delta (deletion, cell growth assay) PMID:37787768
- pdi2: pdi2delta (deletion, cell growth assay) PMID:37787768
- pdt1: pdt1delta (deletion, cell growth assay) PMID:37787768; pdt1delta (deletion, cell growth assay) PMID:18684775
- pef1: pef1delta (deletion, cell growth assay) PMID:18684775
- pep12 (SNARE Pep12): pep12delta (deletion, cell growth assay) PMID:21757403
- pep3: pep3delta (deletion, cell growth assay) PMID:37787768
- pep7: pep7delta (deletion, cell growth assay) PMID:37787768
- pet127: pet127delta (deletion, cell growth assay) PMID:37787768
- pex1: pex1delta (deletion, cell growth assay) PMID:37787768
- pex11: pex11delta (deletion, cell growth assay) PMID:37787768
- pex12: pex12delta (deletion, cell growth assay) PMID:37787768
- pex13: pex13delta (deletion, cell growth assay) PMID:37787768
- pex14: pex14delta (deletion, cell growth assay) PMID:37787768
- pex19: pex19delta (deletion, cell growth assay) PMID:37787768
- pex3 (peroxin-3 peroxisome import protein): pex3delta (deletion, competitive growth assay) PMID:27558664; pex3delta (deletion, cell growth assay) PMID:37787768
- pex5: pex5delta (deletion, cell growth assay) PMID:37787768
- pex6: pex6delta (deletion, competitive growth assay) PMID:27558664; pex6delta (deletion, cell growth assay) PMID:37787768
- pex7: pex7delta (deletion, cell growth assay) PMID:37787768
- pex8: pex8delta (deletion, cell growth assay) PMID:37787768
- pfa3: pfa3delta (deletion, cell growth assay) PMID:37787768
- pfa5 (palmitoyltransferase Pfa5): pfa5delta (deletion, cell growth assay) PMID:37787768
- pfl3: pfl3delta (deletion, cell growth assay) PMID:37787768
- pfl4: pfl4delta (deletion, cell growth assay) PMID:18684775
- pfl8: pfl8delta (deletion, competitive growth assay) PMID:27558664
- pfl9 (DIPSY family glycoprotein): pfl9delta (deletion, cell growth assay) PMID:37787768
- pgc1: pgc1delta (deletion, cell growth assay) PMID:37787768
- pgl1: pgl1delta (deletion, cell growth assay) PMID:18684775
- pgp1: pgp1delta (deletion, cell growth assay) PMID:18684775
- pgt1: pgt1delta (deletion, cell growth assay) PMID:37787768
- pho8: pho8delta (deletion, cell growth assay) PMID:18684775
- php5: php5delta (deletion, cell growth assay) PMID:18684775
- pht1: pht1delta (deletion, cell growth assay) PMID:37787768
- pic1: pic1delta (deletion, cell growth assay) PMID:18684775
- pkp1: pkp1delta (deletion, cell growth assay) PMID:37787768
- pku80: pku80delta (deletion, cell growth assay) PMID:37787768
- plb3: plb3delta (deletion, cell growth assay) PMID:37787768
- plc1: plc1delta (deletion, cell growth assay) PMID:18684775
- pld1: pld1delta (deletion, cell growth assay) PMID:37787768
- plt1: plt1delta (deletion, cell growth assay) PMID:37787768
- pmp1: pmp1delta (deletion, cell growth assay) PMID:37787768
- pmr1: pmr1delta (deletion, competitive growth assay) PMID:27558664; pmr1delta (deletion, cell growth assay) PMID:37787768; pmr1delta (deletion, cell growth assay) PMID:18684775
- pmt1: pmt1delta (deletion, cell growth assay) PMID:37787768
- png1: png1delta (deletion, cell growth assay) PMID:37787768
- png2: png2delta (deletion, cell growth assay) PMID:37787768
- pob3: pob3delta (deletion, cell growth assay) PMID:18684775
- pof10: pof10delta (deletion, cell growth assay) PMID:37787768
- pof15 (F-box protein): pof15delta (deletion, cell growth assay) PMID:37787768
- pof6: pof6delta (deletion, competitive growth assay) PMID:27558664
- pom1: pom1delta (deletion, cell growth assay) PMID:37787768
- pos5: pos5delta (deletion, cell growth assay) PMID:37787768
- poz1: poz1delta (deletion, cell growth assay) PMID:37787768
- ppa2: ppa2delta (deletion, cell growth assay) PMID:37787768
- ppa3: ppa3delta (deletion, cell growth assay) PMID:37787768
- ppi1: ppi1delta (deletion, cell growth assay) PMID:37787768
- ppk13: ppk13delta (deletion, cell growth assay) PMID:37787768
- ppk16: ppk16delta (deletion, cell growth assay) PMID:37787768
- ppk18: ppk18delta (deletion, cell growth assay) PMID:37787768
- ppk26: pan302delta (deletion, cell growth assay) PMID:37787768
- ppk29: ppk29delta (deletion, cell growth assay) PMID:37787768
- ppk9: ppk9delta (deletion, cell growth assay) PMID:37787768
- ppm1: ppm1delta (deletion, cell growth assay) PMID:37787768
- ppn1: ppn1delta (deletion, cell growth assay) PMID:37787768
- ppr1: ppr1delta (deletion, cell growth assay) PMID:37787768
- ppr2 (PPR repeat-containing protein Ppr2): ppr2delta (deletion, cell growth assay) PMID:37787768
- ppr7: ppr7delta (deletion, cell growth assay) PMID:37787768
- ppt1: ppt1delta (deletion, cell growth assay) PMID:18684775
- pqr1: pqr1delta (deletion, cell growth assay) PMID:37787768
- pro2: pro2delta (deletion, competitive growth assay) PMID:27558664
- prr1: prr1delta (deletion, cell growth assay) PMID:37787768; prr1delta (deletion, cell growth assay) PMID:10348908; prr1delta (deletion, cell growth assay) PMID:20919928
- prt1 (transcription factor): prt1delta (deletion, cell growth assay) PMID:37787768
- prz1: prz1delta (deletion, cell growth assay) PMID:37787768
- psd1: psd1delta (deletion, cell growth assay) PMID:37787768
- psg1: psg1delta (deletion, cell growth assay) PMID:37787768
- psi1 (DNAJ domain-containing protein Psi1): psi1delta (deletion, cell growth assay) PMID:37787768
- ptc1: ptc1delta (deletion, cell growth assay) PMID:37787768
- ptc3: ptc3delta (deletion, cell growth assay) PMID:37787768
- ptc4: ptc4delta (deletion, cell growth assay) PMID:37787768; ptc4delta (deletion, cell growth assay) PMID:18684775
- ptf2: ptf2delta (deletion, cell growth assay) PMID:37787768
- ptl1: ptl1delta (deletion, cell growth assay) PMID:37787768
- ptn1 (phosphatidylinositol-3,4,5-trisphosphate3-phosphatase Ptn1): ptn1delta (deletion, competitive growth assay) PMID:27558664; ptn1delta (deletion, cell growth assay) PMID:37787768
- pub1: pub1delta (deletion, cell growth assay) PMID:18684775
- puf2: puf2delta (deletion, cell growth assay) PMID:25375137
- pus3: pus3delta (deletion, cell growth assay) PMID:37787768
- put1: put1delta (deletion, cell growth assay) PMID:37787768
- pxl1: pxl1delta (deletion, cell growth assay) PMID:37787768
- qcr2 (ubiquinol-cytochrome-c reductase complex core protein Qcr2): qcr2delta (deletion, cell growth assay) PMID:37787768
- qcr8: qcr8delta (deletion, cell growth assay) PMID:37787768
- qcr9: qcr9delta (deletion, cell growth assay) PMID:37787768
- qng1: qng1delta (deletion, cell growth assay) PMID:37787768
- raf2: raf2delta (deletion, cell growth assay) PMID:37787768
- rav1: rav1delta (deletion, cell growth assay) PMID:37787768; rav1delta (deletion, cell growth assay) PMID:18684775
- rav2: rav2delta (deletion, cell growth assay) PMID:37787768; rav2delta (deletion, cell growth assay) PMID:18684775
- rbm17: rbm17delta (deletion, cell growth assay) PMID:25375137
- rbm8: rbm8delta (deletion, cell growth assay) PMID:37787768
- rcd1: rcd1delta (deletion, cell growth assay) PMID:37787768
- rcn1: rcn1delta (deletion, cell growth assay) PMID:37787768
- rcr1: rcr1delta (deletion, cell growth assay) PMID:37787768
- rdi1 (Rho GDP dissociation inhibitor Rdi1): rdi1delta (deletion, competitive growth assay) PMID:27558664
- rdl2: rdl2delta (deletion, cell growth assay) PMID:34984977; rdl2delta (deletion, cell growth assay) PMID:37787768
- rdp1: rdp1delta (deletion, cell growth assay) PMID:18684775
- reb1: reb1delta (deletion, cell growth assay) PMID:18684775
- reg1: reg1delta (deletion, cell growth assay) PMID:37787768
- res2: res2delta (deletion, cell growth assay) PMID:18684775
- rga1: rga1delta (deletion, cell growth assay) PMID:37787768
- rga10: rga10delta (deletion, cell growth assay) PMID:37787768
- rga2: rga2delta (deletion, cell growth assay) PMID:37787768
- rga5: rga5delta (deletion, cell growth assay) PMID:37787768
- rga9: rga9delta (deletion, cell growth assay) PMID:37787768
- rgf2: rgf2delta (deletion, cell growth assay) PMID:37787768
- rgp1: rgp1delta (deletion, competitive growth assay) PMID:27558664; rgp1delta (deletion, cell growth assay) PMID:37787768
- rhn1: rhn1delta (deletion, cell growth assay) PMID:18684775
- rho3: rho3delta (deletion, cell growth assay) PMID:37787768
- rho4: rho4delta (deletion, cell growth assay) PMID:37787768
- rho5: rho5delta (deletion, cell growth assay) PMID:37787768
- rhp23: rhp23delta (deletion, cell growth assay) PMID:37787768
- rhp41: rhp41delta (deletion, cell growth assay) PMID:37787768
- rhp7: rhp7delta (deletion, cell growth assay) PMID:37787768
- rik1: rik1delta (deletion, cell growth assay) PMID:37787768; rik1delta (deletion, cell growth assay) PMID:18684775
- rlc1: rlc1delta (deletion, cell growth assay) PMID:37787768
- rmr1 (meiotic recombination protein): rmr1delta (deletion, competitive growth assay) PMID:27558664; rmr1delta (deletion, cell growth assay) PMID:18684775
- rnf10: rnf10delta (deletion, cell growth assay) PMID:18684775
- rnf170: rnf170delta (deletion, cell growth assay) PMID:37787768
- rod1: rod1delta (deletion, cell growth assay) PMID:37787768
- rog1: rog1delta (deletion, competitive growth assay) PMID:27558664; rog1delta (deletion, cell growth assay) PMID:37787768
- rpl1001: rpl1001delta (deletion, cell growth assay) PMID:37787768
- rpl1101: rpl1101delta (deletion, cell growth assay) PMID:37787768
- rpl1202 (60S ribosomal protein uL11): rpl1202delta (deletion, cell growth assay) PMID:37787768
- rpl1701: rpl1701delta (deletion, cell growth assay) PMID:37787768
- rpl1801: rpl1801delta (deletion, cell growth assay) PMID:37787768
- rpl2002: rpl2002delta (deletion, cell growth assay) PMID:37787768
- rpl2102: rpl2102delta (deletion, cell growth assay) PMID:37787768
- rpl2702: rpl2702delta (deletion, cell growth assay) PMID:37787768
- rpl2802: rpl2802delta (deletion, cell growth assay) PMID:37787768
- rpl3002: rpl3002delta (deletion, competitive growth assay) PMID:27558664
- rpl3601: rpl3601delta (deletion, cell growth assay) PMID:37787768
- rpl3602: rpl3602delta (deletion, cell growth assay) PMID:37787768
- rpl3703: rpl3703delta (deletion, cell growth assay) PMID:37787768
- rpl3802: rpl3802delta (deletion, cell growth assay) PMID:37787768
- rpl702: rpl702delta (deletion, cell growth assay) PMID:37787768
- rpm1: rpm1delta (deletion, cell growth assay) PMID:37787768
- rpn501: rpn501delta (deletion, cell growth assay) PMID:37787768
- rpp201 (ribosomal protein P2): rpp201delta (deletion, cell growth assay) PMID:37787768
- rps1101: rps1101delta (deletion, cell growth assay) PMID:37787768
- rps1501: rps1501delta (deletion, cell growth assay) PMID:18684775
- rps2302: rps2302delta (deletion, cell growth assay) PMID:37787768
- rps3002 (40S ribosomal protein eS30): rps3002delta (deletion, cell growth assay) PMID:18684775
- rpt6: rpt6delta (deletion, cell growth assay) PMID:37787768
- rqt4 (transcription coactivator Rqt4): rqt4delta (deletion, cell growth assay) PMID:37787768
- rrp17: rrp17delta (deletion, cell growth assay) PMID:37787768
- rsp1 (random septum position protein, DNAJ domain protein Rsp1): rsp1delta (deletion, cell growth assay) PMID:37787768
- rsv1: rsv1delta (deletion, cell growth assay) PMID:37787768
- rtf1: rtf1delta (deletion, cell growth assay) PMID:37787768
- rtr1: rtr1delta (deletion, cell growth assay) PMID:37787768
- rud3: rud3delta (deletion, cell growth assay) PMID:37787768; rud3delta (deletion, cell growth assay) PMID:18684775
- sac32: sac32delta (deletion, cell growth assay) PMID:37787768
- saf5: saf5delta (deletion, cell growth assay) PMID:37787768
- sal3: sal3delta (deletion, cell growth assay) PMID:37787768
- saw1: saw1delta (deletion, cell growth assay) PMID:18684775
- scs2: scs2delta (deletion, cell growth assay) PMID:37787768
- scs7: scs7delta (deletion, cell growth assay) PMID:37787768; scs7delta (deletion, cell growth assay) PMID:18684775
- sde2: sde2delta (deletion, cell growth assay) PMID:18684775
- sds21: sds21delta (deletion, competitive growth assay) PMID:27558664; sds21delta (deletion, cell growth assay) PMID:37787768
- sea3: sea3delta (deletion, cell growth assay) PMID:18684775
- sea4: sea4delta (deletion, cell growth assay) PMID:37787768
- sec28 (coatomer epsilon subunit protein): sec28delta (deletion, cell growth assay) PMID:18684775
- sec67: sec67delta (deletion, cell growth assay) PMID:37787768
- sec71: sec71delta (deletion, cell growth assay) PMID:37787768
- sec72: sec72delta (deletion, cell growth assay) PMID:37787768
- sei1: sei1delta (deletion, cell growth assay) PMID:37787768
- sep1: sep1delta (deletion, cell growth assay) PMID:37787768
- ser3: ser3delta (deletion, cell growth assay) PMID:37787768

Phenotype: sensitive to cadmium
A phenotype observed in the vegetative growth phase of the life cycle in which cells show increased sensitivity to cadmium. Cells stop growing (and may die) at a concentration of cadmium ions that allows wild type cells to grow.
Identifier: FYPO:0000096
Synonyms: hypersensitive to cadmium; sensitive to cadmium during vegetative growth; sensitive to cadmium ions
Parent terms: is a increased sensitivity to chemical during vegetative growth
